NALM6 HAEMATOPOIETIC AND LYMPHOID TISSUE TenPx32
Homo sapiens, Enrichr library CCLE Proteomics 2020

Set type: proteins with high abundance in a cell line or tissue by mass spectrometry
Resource: https://portals.broadinstitute.org/ccle

Genes (1288):
ETAA1, SKIC8, TAF9B, CASP2, MYO18A, MAFG, ALMS1, NFYA, IL16, CASP7, POLB, DCHS2, NECAP2, RBM15, POLM, SRSF9, HEPHL1, PRDX4, FAM107B, PPIL2, TBC1D4, CENPC, GMEB2, ZC3H14, PALB2,
IKZF2, GMFB, H2AX, DUSP4, IKZF4, MEGF6, ADO, RILPL2, NUDT22, PLAGL2, EIF4EBP1, POLR1H, VPREB3, ATG9B, UBE2L6, DNTT, ADAT2, RPP25L, CCDC85B, VHL, ZNF629, ELP4, MTRFR, POLR2I, ERH,
TSLIG2, NSMCE1, ZNF608, NDN, EIF1, NR2C1, NSL1, USP3, UTY, NCKAP5, ACP1, EDF1, AK2, RFESD, FXN, PRDX1, NAV2, ERP29, HBP1, ARPP21, PPP1R3A, BAG1, MTHFSD, SFR1, OSBP2,
KHSRP, KLF13, EIF3I, TRIM15, RUNX1, E2F2, NEDD8-MDP1, ACY3, ALKBH8, MPST, SRRM1, UBXN2B, HBE1, BRF1, SNAPC2, SNRPC, RBM22, MCEE, NCOA6, CRLF3, ZNF362, ZNF268, RBM39, BCL2L11, MBD2,
STMN2, KHDC4, DTL, RNASEH2A, DVL2, PRMT2IP, BLOC1S3, SPN, RBM7, FAM117B, NUP153, USP38, UBE2I, ZNF276, TCEAL1, U2AF2, UBE2G1, PSMC3IP, DCTN6, VGLL4, GALK1, SCNM1, INO80B, ZNF91, SPICE1,
MSI2, RBM38, SNRNP27, ZNF562, RIPK4, MLLT6, LRRC15, UROS, PHF23, RNASE6, SEMA3E, GLOD4, BTF3, ZNHIT1, MED6, PCMT1, YBX3, HBS1L, CENPQ, TROAP, PELI3, DAZAP1, FSAF1, RCC1, SRSF2,
MBNL3, ACAP1, ZNF410, HMGN2, LIAS, SAP130, MAZ, POLR1G, CCDC66, PABPC1, ALDH4A1, PRR3, AAMDC, ZSCAN25, RNF115, PSPC1, HNRNPM, BRCA1, UCHL3, ZNHIT3, RELA, ZNF408, TIA1, TCL1A, MYB,
CBFB, ENY2, LIMD1, CSTF2, RNF126, HAUS1, TAF3, BCL10, RPS5, FAM76A, GPALPP1, THAP4, HNRNPA1, ENSA, BLNK, UBA52, TIAL1, NSRP1, ZSCAN26, UFM1, ZBTB14, CCDC69, CHTF8, OTUD3, MRPL58,
POU3F1, TIMM13, UBE2D4, DCP1A, TASP1, PROSER3, ALS2, GTSE1, ZFP90, UGT1A1, LSM5, WDR89, LEF1, ERG, PABPC1L, CD48, GFI1, SVBP, IPMK, SP1, H2BC1, FAM13A, SEC13, SF3A2, STIP1,
ACAT2, TPM4, CLDN3, H2AC18, FAM161A, SYF2, ARPP19, RPS14, DEAF1, SENP7, NTPCR, VPREB1, KLF12, BKGD, MZB1, WDR37, NIBAN3, TET2, LIMK2, KHDRBS1, RCSD1, PGK1, CTSS, NUP43, SDE2,
LAIR1, HIVEP3, NCF4, ESAM, PPM1A, ADAMTS3, RBM12, SPATA33, PABIR2, COL5A3, GAPDH, RASAL3, ZNF654, NCKAP5L, UBE2M, CARHSP1, HNRNPK, ZNF395, HLA-DMA, TGIF2, GATD1, DOCK2, TLK1, DHFR2, COL9A3,
POLR2M, CASP1, NAPSA, TRPT1, BCKDHA, MPLKIP, SSNA1, ZSCAN5A, ZNF581, CRTC2, PAN3, ZNF568, ZC3H10, CACNB2, PNPO, PIK3AP1, KIFC1, CLEC11A, KAZN, ZNF738, ZFP91, MKRN3, PLG, CMPK1, PATZ1,
SIRT5, ZFAND3, ATXN1L, MEX3D, RBM14, MCOLN3, GEMIN2, MRPS18C, CBLL1, CCDC174, ZMAT2, FBRSL1, ARHGAP15, VRK3, UHRF1, GIT2, SYK, MRPL54, RIDA, TMA7, GEMIN7, PSMC3, GUCY1A1, AMPD1, CALML3,
FBRS, SP4, PARP1, ARHGEF7, SMAD4, RNF25, MTF1, B3GALNT2, KAT8, NFYB, APOL3, PABIR1, CCDC124, NDUFAF2, HNRNPA0, MTHFD2, ADRM1, C9orf78, SS18L2, AKR1A1, ZNF658, GPX3, OBI1, PIN1, CCS,
RPS27A, PGS1, FLYWCH2, HPN, PCBP4, FUBP1, PSME3IP1, SHFL, PCNP, GRAP, ZNF217, CENPT, POLR1D, THAP11, GPATCH2L, ING3, THAP1, RAD51AP1, SRSF1, UBQLN1, WBP2, PPIG, EDC3, ZFP36L1, LIMS2,
CHCHD2, ZNF48, PFDN1, MAML1, ATF1, PCSK6, CRIPT, MED26, HNRNPA2B1, GTF2F2, GRB2, PRRC2C, BUB3, YTHDF1, RNF214, RNF157, SART1, RAD54L, NRF1, C15orf40, STAP1, STMN1, CDKN1A, CEP57, NOSIP,
SNAPIN, PPP3R1, FERMT3, RBM42, IMPDH2, MCRIP1, CIRBP, UHRF2, TIMM10, THOC6, SRSF10, THAP12, BRK1, ZNF668, ZFAND6, LCORL, ODF2, GLI3, EXOSC6, RPS28, ZBTB25, GAPDHS, HLA-DMB, CKS2, CDK2AP1,
MED8, UXT, DNAJC17, TIFA, DLGAP5, PDE8B, CENPU, GAB2, HCFC1, CHMP5, PSMB9, RAD23B, NUBP2, TPI1, NKIRAS2, SPRR1A, NIT2, OTX1, SIKE1, RNF166, AKAP8, IRF2BP1, XIAP, LIG4, EWSR1,
GINS3, COMMD3, ZNF8, HSPE1, SCUBE3, EPOP, CLCN4, CRACD, EIF4B, UBE2N, DCAF16, NFATC2IP, HNRNPH1, UNC13C, BORCS7, ZNF24, SF3B2, DUSP11, C1orf122, APOC3, SNRNP70, TACC3, WASH2P, SGO1, UQCRFS1,
NFX1, BTF3L4, ATF5, SRSF7, BLOC1S1, MEAF6, TCF4, HBA1, PHYH, EGLN1, NCBP2, TCEA1, NRBP2, MND1, RYBP, TMOD3, VASP, BICRA, SULT1C4, HABP2, SERBP1, MEX3B, GATAD2A, PTER, COX5B,
ZNF436, KNL1, TRAPPC2L, PLCG2, FAM76B, MACROD1, PPHLN1, ARL14EP, SPATA2, ZC3H12C, HNRNPD, ZNF667, UBE2L3, C12orf43, NUBP1, MEX3C, ACYP2, HNRNPL, CRYBB1, MYNN, PROSER1, NCK1, LZIC, SUPT4H1, MBP,
PM20D2, UBE2V2, CSTF2T, PTK2B, ABHD14A, PPM1E, CORO7, MIF, ZNF184, SNX15, DHFR, DNAJB1, HMCES, CDCA7, PTTG1, IFI35, ACD, GCA, USF1, R3HDM1, PAX2, ZMAT5, APBB1IP, NSMCE2, PRAG1,
SSH2, ANKRD10, RFXAP, ADH6, ZNF704, TBL1X, MZT1, EIF3G, SDHB, NDE1, WDR76, BIN3, NRBF2, UBAP2, LHPP, SAP30, MGMT, TONSL, IQCN, N4BP3, MARVELD3, ZBTB48, EZH1, FOXK1, ZNF414,
THYN1, PASK, SSBP2, MRTFA, UNK, NOPCHAP1, TTC9C, WAC, LSM6, FGA, ZXDC, LIMD2, PPIL1, TFAP4, ISCA2, MED22, ZNF143, MBNL1, ZZZ3, HDIP1, SNRPB, ELF1, CHAF1A, RIMS3, RNF114,
ARID5A, LENG1, SLC44A4, RBL1, MRPS31, ZNF260, UTP14C, PRR5, ITGB3BP, ADA, CCDC117, UBE2F, PLIN3, OGN, HCLS1, IKZF1, UQCRB, DFFA, PEBP1, CCDC28A, SH3GL3, BSN, PIMREG, PHF5A, TUBE1,
IK, PPP1R8, BOP, HNRNPH2, ASPSCR1, DCAF7, STK36, PALD1, PHYKPL, ZNF552, RERE, HPX, BORCS6, AGAP1, FAM135A, MACIR, NTRK2, WAS, ING2, HBD, TADA3, RANBP1, NSD1, GIGYF2, RBMX,
DNAJC8, RING1, ING5, ALKBH4, WASF2, SULT1E1, HNRNPDL, CSPP1, TRAFD1, LSM1, HNRNPAB, ATP23, PSMB7, LGALS2, PPIH, LAP3, FAM168A, MID1IP1, CD248, UNC45B, BBC3, DISP1, GMFG, TYW2, F5,
RFC1, OSTF1, SMNDC1, RNF138, LYSMD2, FRG1, ELAVL1, TOP2B, TAF10, TBKBP1, PRG4, GLRX, PLD4, CAT, ESD, NCOA7, MYO3B, ADAMTS15, RYR1, ALKBH5, TATDN2, TCF3, CFL1, CPSF4, GTF2B,
STEEP1, CHD7, BRD9, CHCHD7, ZNF787, DCP1B, DNAJC7, CWC15, CDCA3, BLVRB, FOXJ3, DXO, VAV1, ZNF346, TCF12, RNF220, SGTA, NAA20, ARHGDIB, HMGB1, FGFR1OP2, LYPLA1, IRF2, PTRHD1, PIK3CD,
CCDC9, RPS21, METAP1, PPIA, ZFAND2B, PRKRIP1, PCBP3, EIF2D, SEPHS1, CD2AP, FBXO5, NUTF2, ZNF296, C1orf50, CFAP418, ZNF691, SPINK1, TMEM263, LIN37, TMA16, PRSS1, SCML2, RMI2, ALKBH3, NUP42,
FLI1, AK4, PFDN5, ZNF367, PAMR1, CITED2, ID3, CZIB, ROCK1, ZNF609, CTCF, FOXK2, IFT27, UBXN1, ZNF768, ACTMAP, DNAJA1, ZNF670, CD22, MSL2, HPS1, IRAG2, ATF2, INCENP, SYNCRIP,
NUDCD2, GLRX5, ZNF460, SMAD2, PRRC2A, C1orf198, ABI1, HMGB2, SAXO6, RWDD4, LARP4B, PPP1R35, GPBP1L1, ZNF207, CIAO2B, SAP18, BRD4, DCTD, RAE1, SCRN2, MTIF3, PPM1K, UBFD1, HBB, ATF7,
MED19, CEP128, SMAD1, DNAAF10, SFPQ, DNAJC9, PSMC6, CKAP2, UPF3A, CORO1A, CWC25, HACE1, NUP50, PFN1, UIMC1, RTF2, CHMP1A, ATXN2L, CCDC12, LYPLA2, SCAF11, MEF2A, POLR3D, PPDPF, UBE2A,
AGFG1, ACYP1, YBX1, NARF, SIVA1, NELL2, PLEKHO1, CD84, LIN54, HAUS5, ALYREF, VBP1, RBM26, FNDC1, KDM4C, RREB1, ING4, SOX12, ZNF706, REV3L, KIAA1143, SPAG7, RPS12, WIZ, RBM4,
CREB1, HECA, ZSWIM9, MYCBP2, C19orf53, KLF16, LSM7, DOK3, FBXO42, ZFP36L2, HNRNPF, RBM23, WIPF1, PIN4, B3GNT7, SHARPIN, PPP1R18, NFATC4, SNX12, PAX7, PFDN6, MLXIP, MED30, GANC, PIH1D1,
MRPL55, KIAA1549, SNRNP40, CDCA2, TNRC6B, FAM221A, CNBP, TNFAIP3, CHRDL2, MCTS1, IFT22, ATAD2B, BTK, RFK, MAP7D3, PRKG2, VPS72, CFAP97, TPD52L2, DDX17, KDR, CGGBP1, CUTA, SORBS1, DENR,
PMF1-BGLAP, DDX5, GLCCI1, ZCCHC9, ZHX2, MLLT10, WDR53, GAS7, ABCA10, CNPY3, ZNF776, VPS4A, ZC3H11A, DPF2, IGHM, ZNF484, PPM1D, PDCD2, MRRF, YTHDF2, CLDN18, TOR1AIP2, ZC4H2, NOAZFP, FKBPL,
REL, ZNF830, ACSM2B, ARHGAP25, PSMD9, ZNF646, TRUB1, ENO1, USF2, FIP1L1, LSM4, SPRYD3, FRMPD3, FUS, ZUP1, TLE4, ESS2, ARL15, C5orf24, POU2F1, OTUD6B, NFKB1, NUFIP2, DBX1, SERGEF,
C11orf96, ACBD7, ZNF384, DUT, ZMYM2, MPPED2, CECR2, DDAH2, PAG1, ID4, NAA50, C3orf38, CBX3, ARSK, AKIP1, RBM6, RNF7, ZNF358, NDUFS4, RABEPK, NRGN, LMO4, THOC3, SLBP, WDR74,
BCL11A, NKAPD1, CREB5, IRF2BP2, TP53RK, C14orf119, MVB12A, MYBL2, ZBED3, SGSM2, MAP4, SP100, IGDCC4, GPHN, ABRACL, COX6B1, FSIP2, R3HCC1L, HOMER1, ATXN7, C9orf40, ZNF292, SVIP, SLAIN2, PQBP1,
ARHGAP45, FOXJ2, GPANK1, LSM14A, YY1, HSPA8, PDRG1, NFATC3, ZC3HAV1L, CEP295, SRSF4, AIP, UBN2, THTPA, NOP10, UBE2T, VEZF1, ZBTB8A, HNRNPA3, SRP9, ZC3H12D, ZNF22, ZNF740, SZRD1, C12orf57,
DAP, KIF11, AEBP1, KNSTRN, HAGH, GTF2E2, SP3, ALDOC, CORO6, ABHD14B, PRKD2, EIF4H, HAUS3, DTWD1, HINT2, GMNN, LTO1, SNW1, PPIL3, NELFE, GATC, ELF4, SPINDOC, SF3B6, FKBP3,
TSC22D4, RBMXL1, GADD45GIP1, RNF113A, PRPF4, DNAJC2, ATP6V1G1, PHPT1, CIAPIN1, COMMD6, GBP4, CAPZA1, BANF1, GSTA2, CCDC25, NCOA3, GABARAPL2, PHYHD1, FIZ1, PSMC4, CCP110, FUBP3, COPS8, ARHGEF6, SNUPN,
INO80C, CD38, POU2AF1, SRSF11, POLH, MZT2A, VDAC1, TPM3, HINT1, TPX2, SASH3, ANAPC16, DAZAP2, APEX1, ZNF865, ATP5PD, MAML2, HYLS1, UNKL, MT1G, ZEB2, C1orf174, PINX1, ANKRD31, MKS1,
ABI3, KIF24, HLA-DPB1, KIAA1328, SINHCAF, BAHD1, NDUFA2, FYRD1, UNC13D, CDCA5, GPS2, RCHY1, WBP4, ANKK1, COX19, RB1, FAM193A, WDR33, MT1X, SUB1, RCC2, ILKAP, ISCU, MYL12A, TBCA,
COX5A, ZNF74, CDC26, C19orf25, MMP11, SP2, MED11, BEND5, MAT2B, MARF1, ACTG1, PGLS, CEP85, CFAP58, SS18, UPF3B, CRLF1, PTPN6, PYM1, KDM5B, GPKOW, BBX, UBAP2L, TNKS, NELFA,
RBM17, MED29, MLLT11, PIK3R1, FCRLA, NDUFAF3, JPT2, SF3B4, ZNRF2, COA7, RBCK1, RAVER1, PAK2, SKA3, ZFP1, BCL2L14, BRD3, DBNL, SPIN2B, PPIE, TAF9, YRDC, FIGN, ZNF317, GAB1,
PRKRA, TRIR, JMJD7, DYNLRB1, CARD8, BUD13, NFKBIE, ZNF318, PHF20, MLST8, TAB2, RANGRF, SRP19, SPIN1, POLR2J, URGCP, VPS4B, GTF3A, SLAIN1, BIRC5, AHDC1, RNF169, ZC3H8, MNT, SRSF3,
RNF41, HDGF, KMT2E, UBQLN4, CEP55, AIMP1, SNU13, DONSON, RNASEH2C, IGLL1, MED10, CASC3, TNRC6C, NUP35, SMAD9, MYPOP, TMEM168, CDV3, PCBP1, SREK1, MDP1, KIAA0586, POLR3K, PPP1R11, SMAP2,
UBQLN3, ATP6V1G2, LIN52, ATP5PF, EIF4ENIF1, SH3BGRL, FOXO1, MRGBP, EVL, VPS11, DOCK10, XIRP1, CD79B, LRRC57, RABIF, SCARA3, CYFIP1, ETFRF1, MRTFB, FAM117A, TFAM, PIDD1, UBE2B, SMN1, C22orf39,
CD79A, PLPBP, YDJC, GATAD2B, RPE, NSUN6, TAF4, TAF15, BACH2, ZMAT3, MSL1, PCLAF, ZNF146, ASPM, UBE2D2, ZNF195, PDLIM1, EMSY, SF1, CD72, NUP58, WBP11, LSM14B, NAA38, MPP1,
ZKSCAN4, LRRFIP2, MED15, TXNL1, ANKRD54, CENATAC, PDAP1, PAX5, ZFAND1, MED28, SNRPG, HOXC11, C19orf44
